# protein heterooligomerization

Organism: Homo sapiens
Source: miEAA, miRPathDB GO Biological process mature

microRNAs (6):
hsa-miR-100-5p, hsa-miR-34a-5p, hsa-miR-221-3p, hsa-miR-200c-3p, hsa-miR-451a, hsa-miR-1-3p
